Organism: Drosophila melanogaster
Source: FlyBase gene groups

Sialyltransferases (SIAT) (1):
- SiaT (Sialyltransferase)

Hexosyltransferases (HEXT) (114):
- Pgant9 (Polypeptide N-Acetylgalactosaminyltransferase 9)
- Glyp (Glycogen phosphorylase)
- alpha4GT1 (alpha1,4-galactosyltransferase 1)
- Eogt (EGF-domain O-GlcNAc transferase)
- CG3119 (uncharacterized protein)
- CG30036 (uncharacterized protein)
- Gyg (Glycogenin)
- Alg2 (ALG2, alpha-1,3/1,6-mannosyltransferase)
- CG12910 (uncharacterized protein)
- fng (fringe)
- Pgant3 (Polypeptide N-Acetylgalactosaminyltransferase 3)
- Uggt (UDP-glucose-glycoprotein glucosyltransferase)
- Alg9 (ALG9, alpha-1,2-mannosyltransferase)
- O-fut1 (O-fucosyltransferase 1)
- CG9395 (uncharacterized protein)
- PIG-A (Phosphatidylinositol glycan anchor biosynthesis class A)
- Pgant5 (Polypeptide N-Acetylgalactosaminyltransferase 5)
- Mgat3 (beta-1,4-mannosyl-glycoprotein 4-beta-N-acetylglucosaminyltransferase)
- CG11384 (uncharacterized protein)
- CG8668 (uncharacterized protein)
- Tmtc1 (Transmembrane O-mannosyltransferase targeting cadherins 1)
- CG12715 (uncharacterized protein)
- CG9485 (uncharacterized protein)
- CG9109 (uncharacterized protein)
- Alg1 (ALG1, chitobiosyldiphosphodolichol beta-mannosyltransferase)
- Dpm1 (Dolichyl-phosphate mannosyltransferase subunit 1)
- beta4GalNAcTB (beta1,4-N-acetylgalactosaminyltransferase B)
- Tmtc3 (Transmembrane O-mannosyltransferase targeting cadherins 3)
- GlcAT-I (Glucuronyltransferase I)
- rumi (rumi)
- CG11149 (uncharacterized protein)
- CG10000 (uncharacterized protein)
- PIG-Z (Phosphatidylinositol glycan anchor biosynthesis class Z)
- PIG-V (Phosphatidylinositol glycan anchor biosynthesis class V)
- beta4GalNAcTA (beta1,4-N-acetylgalactosaminyltransferase A)
- Chsy (Chondroitin sulfate synthase)
- tw (twisted)
- GlcAT-S (Glucuronyltransferase S)
- CG34451 (uncharacterized protein)
- Stt3A (Catalytic subunit 3A of the oligosaccharyltransferase complex)
- CG8673 (uncharacterized protein)
- FucT6 (alpha1,6-fucosyltransferase)
- Alg11 (ALG11, alpha-1,2-mannosyltransferase)
- CG15483 (uncharacterized protein)
- O-fut2 (O-fucosyltransferase 2)
- CG11357 (uncharacterized protein)
- alpha4GT2 (alpha1,4-galactosyltransferase 2)
- Stt3B (Catalytic subunit 3B of the oligosaccharyltransferase complex)
- CG6659 (uncharacterized protein)
- Alg12 (Alg12 alpha-1,6-mannosyltransferase)
- Pgant2 (Polypeptide N-Acetylgalactosaminyltransferase 2)
- Pgant4 (Polypeptide N-Acetylgalactosaminyltransferase 4)
- Chs2 (Chitin synthase 2)
- Tmtc4 (Transmembrane O-mannosyltransferase targeting cadherins 4)
- xit (xiantuan)
- Pgant35A (Polypeptide N-acetylgalactosaminyltransferase 35A)
- Pgant6 (Polypeptide N-Acetylgalactosaminyltransferase 6)
- kkv (krotzkopf verkehrt)
- PIG-B (Phosphatidylinositol glycan anchor biosynthesis class B)
- sotv (sister of tout-velu)
- beta4GalT7 (beta-4-galactosyltransferase 7)
- Amyrel (Amylase related)
- Pgant7 (Polypeptide N-Acetylgalactosaminyltransferase 7)
- CG3038 (uncharacterized protein)
- GalT1 (beta1,3-galactosyltransferase 1)
- CG3253 (uncharacterized protein)
- egh (egghead)
- Mgat4b (alpha-1,3-mannosyl-glycoprotein 4-beta-N-acetylglucosaminyltransferase b)
- Chpf (Chondroitin polymerizing factor)
- Pgant8 (Polypeptide N-Acetylgalactosaminyltransferase 8)
- Gba1a (Glucocerebrosidase 1a)
- PIG-M (Phosphatidylinositol glycan anchor biosynthesis class M)
- gny (garnysstan)
- Mgat2 (Mannosyl (alpha-1,6-)-glycoprotein beta-1,2-N-acetylglucosaminyltransferase)
- CG3655 (uncharacterized protein)
- Csgalnact (Chondroitin sulfate N-acetylgalactosaminyltransferase)
- botv (brother of tout-velu)
- Alg3 (ALG3, alpha-1,3- mannosyltransferase)
- GlcT (Glucosylceramide synthase)
- Alg13 (Alg13 UDP-N-acetylglucosaminyltransferase subunit)
- AGBE (1,4-Alpha-Glucan Branching Enzyme)
- Glys (Glycogen synthase)
- Mgat4a (alpha-1,3-mannosyl-glycoprotein 4-beta-N-acetylglucosaminyltransferase a)
- tgy (twiggy)
- CG15914 (uncharacterized protein)
- CG34452 (uncharacterized protein)
- wol (wollknaeuel)
- Pgant1 (Polypeptide N-Acetylgalactosaminyltransferase 1)
- sxc (super sex combs)
- CG18558 (uncharacterized protein)
- CG34056 (uncharacterized protein)
- CG8708 (uncharacterized protein)
- CG2975 (uncharacterized protein)
- CG31776 (uncharacterized protein)
- Alg10 (ALG10 alpha-1,2-glucosyltransferase)
- CG31139 (uncharacterized protein)
- CG30037 (uncharacterized protein)
- ttv (tout-velu)
- CG34057 (uncharacterized protein)
- rt (rotated abdomen)
- CG9171 (uncharacterized protein)
- Gba1b (Glucocerebrosidase 1b)
- Mgat1 (Mannosyl (alpha-1,3-)-glycoprotein beta-1,2-N-acetylglucosaminyltransferase)
- Tps1 (Trehalose-6-phosphate synthase 1)
- Plod (procollagen lysyl hydroxylase)
- CG31915 (uncharacterized protein)
- C1GalTA (Core 1 Galactosyltransferase A)
- FucTA (alpha1,3-fucosyltransferase A)
- CG2983 (uncharacterized protein)
- CG33090 (uncharacterized protein)
- GlcAT-P (Glucuronyltransferase P)
- beta3GalTII (beta-1,3-Galactosyltransferase II)
- Tmtc2 (Transmembrane O-mannosyltransferase targeting cadherins 2)
- brn (brainiac)

Gt1 family of udp-glycosyltransferases (UGT) (35):
- Ugt36F1 (UDP-glycosyltransferase family 36 member F1)
- Ugt37A1 (UDP-glycosyltransferase family 37 member A1)
- Ugt301D1 (UDP-glycosyltransferase family 301 member D1)
- Ugt37D1 (UDP-glycosyltransferase family 37 member D1)
- Ugt49B1 (UDP-glycosyltransferase family 49 member B1)
- Ugt35E2 (UDP-glycosyltransferase family 35 member E2)
- Ugt302C1 (UDP-glycosyltransferase family 302 member C1)
- Ugt35D1 (UDP-glycosyltransferase family 35 member D1)
- Ugt37A2 (UDP-glycosyltransferase family 37 member A2)
- Ugt49C1 (UDP-glycosyltransferase family 49 member C1)
- Ugt303B1 (UDP-glycosyltransferase family 303 member B1)
- Ugt35E1 (UDP-glycosyltransferase family 35 member E1)
- Ugt37C1 (UDP-glycosyltransferase family 37 member C1)
- Ugt37C2 (UDP-glycosyltransferase family 37 member C2)
- Ugt35C1 (UDP-glycosyltransferase family 35 member C1)
- Ugt302E1 (UDP-glycosyltransferase family 302 member E1)
- Ugt50B3 (UDP-glycosyltransferase family 50 member B3)
- Ugt49B2 (UDP-glycosyltransferase family 49 member B2)
- Ugt37E1 (UDP-glycosyltransferase family 37 member E1)
- Ugt36E1 (UDP-glycosyltransferase family 36 member E1)
- Ugt305A1 (UDP-glycosyltransferase family 305 member A1)
- Ugt303A1 (UDP-glycosyltransferase family 303 member A1)
- Ugt35B1 (UDP-glycosyltransferase family 35 member B1)
- Ugt36A1 (UDP-glycosyltransferase family 36 member A1)
- Ugt37B1 (UDP-glycosyltransferase family 37 member B1)
- Ugt304A1 (UDP-glycosyltransferase family 304 member A1)
- Ugt316A1 (UDP-glycosyltransferase family 316 member A1)
- Ugt36D1 (UDP-glycosyltransferase family 36 member D1)
- Ugt317A1 (UDP-glycosyltransferase family 317 member A1)
- Ugt37A3 (UDP-glycosyltransferase family 37 member A3)
- Ugt302K1 (UDP-glycosyltransferase family 302 member K1)
- Ugt303B3 (UDP-glycosyltransferase family 303 member B3)
- Ugt303B2 (UDP-glycosyltransferase family 303 member B2)
- Ugt35A1 (UDP-glycosyltransferase family 35 member A1)
- Ugt307A1 (UDP-glycosyltransferase family 307 member A1)

Pentosyltransferases (PENT) (22):
- Aprt (Adenine phosphoribosyltransferase)
- CG16758 (uncharacterized protein)
- CG17224 (uncharacterized protein)
- CG18128 (uncharacterized protein)
- CG31115 (uncharacterized protein)
- CG31139 (uncharacterized protein)
- CG3788 (uncharacterized protein)
- CG6330 (uncharacterized protein)
- kri (krishah)
- Mtap (Methylthioadenosine phosphorylase)
- oxt (peptide O-xylosyltransferase)
- Parp1 (Poly-(ADP-ribose) polymerase 1)
- Parp16 (Poly(ADP-ribose) polymerase 16)
- Prat (Phosphoribosylamidotransferase)
- Prat2 (Phosphoribosylamidotransferase 2)
- r-l (rudimentary-like)
- rumi (rumi)
- shams (shams)
- Sirt4 (Sirtuin 4)
- Tgt (tRNA-guanine transglycosylase)
- Tnks (tankyrase)
- Xxylt (Xyloside xylosyltransferase)

Gene group: Glycosyltransferases (GT)
Identifier: FBgg0000795
Parent terms: subgroup of Transferases (TRFS)
Child terms with annotated genes: Sialyltransferases (SIAT) (1); Hexosyltransferases (HEXT) (114); Gt1 family of udp-glycosyltransferases (UGT) (35); Pentosyltransferases (PENT) (22)
